# cerebellar Purkinje cell differentiation

Organism: Homo sapiens
Source: Harmonizome dataset GO Biological Process Annotations 2023
Set type: biological process
Association: gene-biological process associations from curated gene annotations
Measurement: association by literature curation

The process in which neuroblasts acquire specialized structural and/or functional features that characterize the mature cerebellar Purkinje cell. Differentiation includes the processes involved in commitment of a neuroblast to a Purkinje cell fate. A Purkinje cell is an inhibitory GABAergic neuron found in the cerebellar cortex that projects to the deep cerebellar nuclei and brain stem. (Gene Ontology, GO_0021702)

Genes (5):
- FAIM2 (Fas apoptotic inhibitory molecule 2)
- LHX1 (LIM homeobox 1)
- CEND1 (cell cycle exit and neuronal differentiation 1)
- AGTPBP1 (ATP/GTP binding carboxypeptidase 1)
- ATP7A (ATPase copper transporting alpha)

Link: http://amigo.geneontology.org/amigo/term/GO_0021702
